GO term: phosphatidylinositol 3-kinase catalytic subunit binding
Species: Mus musculus
Database: Gene Ontology annotations
Description: Binding to the catalytic subunit of a phosphatidylinositol 3-kinase. The catalytic subunit catalyzes the addition of a phosphate group to an inositol lipid at the 3' position of the inositol ring.
Identifier: GO:0036313
Synonyms: PI3K catalytic subunit binding
Parent terms: is a kinase binding; is a phosphatidylinositol 3-kinase binding
Aspect: molecular function
Evidence codes: IEA electronic annotation; IPI physical interaction; ISO sequence orthology

Genes annotated directly (3):
- Foxm1 (forkhead box M1): enables, ISO
- Gsn (gelsolin): enables, IPI with Pik3ca PMID:30568254; IEA; ISO
- Sack1b (scaffolding CK1 anchoring protein B): enables, IEA; ISO
